# response to nitrosative stress (GO:0051409)

Organism: Rattus norvegicus
Source: miEAA, GO Annotations indirect mature

microRNAs (1):
rno-miR-1-3p
